Organism: Mus musculus
Source: Alliance of Genome Resources disease annotations
Evidence codes: IEA electronic annotation; TAS traceable author statement

Associated genes (15):
- Ap3b1 (adaptor-related protein complex 3, beta 1 subunit): implicated, TAS (Ap3b1<pe-rim2>) PMID:9434937
- Ap3d1 (adaptor-related protein complex 3, delta 1 subunit): implicated, TAS (Ap3d1<mh>) PMID:1912584
- Bloc1s5 (biogenesis of lysosomal organelles complex-1, subunit 5, muted): implicated, TAS (Bloc1s5<mu>) PMID:1912584
- Bloc1s6 (biogenesis of lysosomal organelles complex-1, subunit 6, pallidin): implicated, TAS (Bloc1s6<pa>) PMID:6696991
- Dock7 (dedicator of cytokinesis 7): implicated, TAS (Dock7<m>) PMID:9475748
- Dtnbp1 (dystrobrevin binding protein 1): implicated, TAS (Dtnbp1<sdy>) PMID:1936982
- Hps1 (HPS1, biogenesis of lysosomal organelles complex 3 subunit 1): implicated, TAS (Hps1<ep>) PMID:6696991
- Hps3 (HPS3, biogenesis of lysosomal organelles complex 2 subunit 1): implicated, TAS (Hps3<coa>) PMID:3408670; TAS (Hps3<coa-6J>)
- Hps4 (HPS4, biogenesis of lysosomal organelles complex 3 subunit 2): implicated, TAS (Hps4<le>) PMID:6696991
- Hps5 (HPS5, biogenesis of lysosomal organelles complex 2 subunit 2): implicated, TAS (Hps5<ru2-mr>) PMID:6696991
- Lyst (lysosomal trafficking regulator): implicated, TAS (Lyst<bg-J>) PMID:6696991
- Rab27a (RAB27A, member RAS oncogene family): implicated, TAS (Rab27a<ash>) PMID:10859366
- Rab27b (RAB27B, member RAS oncogene family): implicated, TAS (Rab27b<tm1.2Seab>) PMID:17384153
- Rab38 (RAB38, member RAS oncogene family): implicated via orthology, IEA based on Rab38 (Rno)
- Slc7a11 (solute carrier family 7 (cationic amino acid transporter, y+ system), member 11): implicated, TAS (Slc7a11<sut>) PMID:8699821

Further genes annotated to more specific terms (12):
Bloc1s1, Bloc1s2, Bloc1s3, Bloc1s4, Ccl5, Ccz1, Cxcr4, Hps6, Kxd1, Rabggta, Snapin, Vps33a

Disease: platelet storage pool deficiency
Disorder characterized by a decrease or lack of platelet dense bodies in which the releasable pool of adenine nucleotides and 5HT are normally stored.
Identifier: DOID:2223
Synonyms: Acquired Storage Pool Disease; dense body defect; Familial Platelet Storage Pool Disease; platelet dense granule deficiency; Platelet granule deficiency disorder; platelet storage pool defect
Parent terms: is a blood platelet disease
Child terms with annotated genes: Hermansky-Pudlak syndrome (24)
